# Hypernatremia

Organism: Homo sapiens
Source: DisGeNET, all sources
Class: Disease or Syndrome

Score 0.3 or more (1):
- POMC (proopiomelanocortin)

Score 0.1 to 0.3 (7):
AQP2 FGFR1 AVPR2 DSG1 REN ARNT2 MAGEL2

Score below 0.1, mostly text-mined (51):
AGT, AVP, HSD11B2, AGTR1, NR3C2, RNU1-4, LEP, PLG, SGK1, SLC5A2, SLC12A3, ATM, PLAU, SLC12A1, FGF23, SLC33A1, PGR-AS1, ADD1, ADM, AQP3, CASR, CRH, CRP, ACE, DRD1,
EDN1, EDNRA, GH1, GHSR, HIF1A, IL17A, KLKB1, LRP2, MME, MT-CO2, OPRM1, PTGS2, ACSM3, SCNN1A, CCL4, SDC1, SLC9A1, SLC9A3, SLC12A2, ZIC2, NPHS2, KL, ATP6AP2, EGLN1, MIR429,
MTCO2P12

UMLS: C0020488
